Dyrk2
Mus musculus, miEAA, miRTarBase mature

microRNAs (2):
- mmu-miR-124-3p
- mmu-miR-338-3p
